Organism: Rattus norvegicus
Source: miRecords validated targets

Validated targets (2):
- Neurod1 (neuronal differentiation 1): PMID 18258830
- Tp53 (tumor protein p53): PMID 20062521

microRNA: rno-miR-30c
